GO term: meiotic DNA double-strand break formation
Species: Arabidopsis thaliana
Database: Gene Ontology annotations
Description: The cell cycle process in which double-strand breaks are generated at defined hotspots throughout the genome during meiosis I. This results in the initiation of meiotic recombination.
Identifier: GO:0042138
Parent terms: is a DNA metabolic process; is a meiosis I cell cycle process
Aspect: biological process
Evidence codes: IBA biological aspect of ancestor; IEA electronic annotation; IGI genetic interaction; IMP mutant phenotype; NAS non-traceable author statement

Genes annotated directly (9):
- AT1G60460 (uncharacterized protein): acts upstream of or within, IMP PMID:26917763 | involved in, NAS PMID:17018031; IMP PMID:26917763; IMP PMID:28855712; IEA; 1 more
- ATSPO11-1 (Spo11/DNA topoisomerase VI, subunit A protein): acts upstream of or within, IGI with MRE11 PMID:19763177 | involved in, NAS PMID:17018031; IEA; IBA
- DFO (uncharacterized protein): acts upstream of or within, IGI with MRE11 PMID:22694475 | involved in, IEA; IBA
- MPS1 (multipolar spindle 1): acts upstream of or within, IMP PMID:19763177 | involved in, IEA; IBA
- MRE11 (DNA repair and meiosis protein (Mre11)): involved in, IBA
- PRD1 (putative recombination initiation defect 1): acts upstream of or within, IGI with RAD51 PMID:17762870; IMP PMID:17762870 | involved in, IEA; IBA
- PRD3 (putative recombination initiation defects 3): acts upstream of or within, IMP PMID:19763177 | involved in, IBA
- RHL2 (Spo11/DNA topoisomerase VI, subunit A protein): involved in, IBA
- SPO11-2 (sporulation 11-2): involved in, NAS PMID:17018031; IBA

Complexes and other annotated entities (1):
- SPO11 meiotic recombination initiation complex: involved in, NAS PMID:17018031
